Organism: Homo sapiens
Source: DGIdb

Targets (6):
- ADRA2A (adrenoceptor alpha 2A): inhibitor; GuideToPharmacology
- ADRA2C (adrenoceptor alpha 2C): inhibitor; GuideToPharmacology, TdgClinicalTrial
- DRD2 (dopamine receptor D2): inhibitor; ChEMBL, TEND, TTD, TdgClinicalTrial
- HTR1A (5-hydroxytryptamine receptor 1A): TdgClinicalTrial
- HTR2A (5-hydroxytryptamine receptor 2A): inhibitor; ChEMBL, TTD, TdgClinicalTrial
- HTR7 (5-hydroxytryptamine receptor 7): inhibitor; GuideToPharmacology, TdgClinicalTrial

Compound: LURASIDONE HYDROCHLORIDE
